microRNA set: GO0000980 rna polymerase ii distal enhancer sequence specific dna binding
Species: Homo sapiens
Database: miEAA, miRWalk GO mature

microRNAs (31):
hsa-let-7b-5p, hsa-miR-101-3p, hsa-miR-103a-3p, hsa-miR-10a-5p, hsa-miR-10b-5p, hsa-miR-122-5p, hsa-miR-124-3p, hsa-miR-145-5p, hsa-miR-149-5p, hsa-miR-155-5p, hsa-miR-15a-5p, hsa-miR-16-5p, hsa-miR-182-5p, hsa-miR-19b-3p, hsa-miR-200b-3p, hsa-miR-203a-3p, hsa-miR-21-5p, hsa-miR-26b-5p, hsa-miR-296-3p, hsa-miR-29c-3p, hsa-miR-30a-5p, hsa-miR-30b-5p, hsa-miR-335-5p, hsa-miR-342-3p, hsa-miR-34a-5p,
hsa-miR-34b-5p, hsa-miR-374b-5p, hsa-miR-424-5p, hsa-miR-569, hsa-miR-9-5p, hsa-miR-93-5p
